# Inh L5-6 Sst Dnajc14 (id:331)

Organism: Homo sapiens
Source: Enrichr library HuBMAP ASCT plus B augmented w RNAseq Coexpression
Set type: marker genes of a cell type
Resource: https://hubmapconsortium.github.io/ccf-asct-reporter/

Genes (98):
- TMTC1 (transmembrane O-mannosyltransferase targeting cadherins 1)
- MSR1 (macrophage scavenger receptor 1)
- SNCA (synuclein alpha)
- CPED1 (cadherin like and PC-esterase domain containing 1)
- LRRK2 (leucine rich repeat kinase 2)
- CD93 (CD93 molecule)
- EPB41L3 (erythrocyte membrane protein band 4.1 like 3)
- VCAN (versican)
- NCOA1 (nuclear receptor coactivator 1)
- TNS1 (tensin 1)
- SERPING1 (serpin family G member 1)
- LMO2 (LIM domain only 2)
- GPR34 (G protein-coupled receptor 34)
- MS4A6A (membrane spanning 4-domains A6A)
- CLEC1B (C-type lectin domain family 1 member B)
- ZEB2 (zinc finger E-box binding homeobox 2)
- KANSL1L (KAT8 regulatory NSL complex subunit 1 like)
- LYVE1 (lymphatic vessel endothelial hyaluronan receptor 1)
- ATP8B4 (ATPase phospholipid transporting 8B4 (putative))
- SLC24A3 (solute carrier family 24 member 3)
- P2RY12 (purinergic receptor P2Y12)
- STEAP4 (STEAP4 metalloreductase)
- ABCA9 (ATP binding cassette subfamily A member 9)
- SLC8A1 (solute carrier family 8 member A1)
- PLXDC2 (plexin domain containing 2)
- SLC40A1 (solute carrier family 40 member 1)
- FRY (FRY microtubule binding protein)
- P2RY13 (purinergic receptor P2Y13)
- IRAK3 (interleukin 1 receptor associated kinase 3)
- TMEM176B (transmembrane protein 176B)
- C1QTNF7 (C1q and TNF related 7)
- KCND3 (potassium voltage-gated channel subfamily D member 3)
- GAB1 (GRB2 associated binding protein 1)
- CD163 (CD163 molecule)
- TRPC6 (transient receptor potential cation channel subfamily C member 6)
- SOD2 (superoxide dismutase 2)
- APOL4 (apolipoprotein L4)
- AKAP19 (A-kinase anchoring protein 19)
- TMEM176A (transmembrane protein 176A)
- TMT1A (thiol methyltransferase 1A)
- PCMTD1 (protein-L-isoaspartate (D-aspartate) O-methyltransferase domain containing 1)
- VWF (von Willebrand factor)
- ADAM28 (ADAM metallopeptidase domain 28)
- ABCA1 (ATP binding cassette subfamily A member 1)
- STON2 (stonin 2)
- F13A1 (coagulation factor XIII A chain)
- FOXO3 (forkhead box O3)
- ZNF471 (zinc finger protein 471)
- AVPR1A (arginine vasopressin receptor 1A)
- ANGPT1 (angiopoietin 1)
- LRRC4 (leucine rich repeat containing 4)
- MS4A4A (membrane spanning 4-domains A4A)
- FAM13A (family with sequence similarity 13 member A)
- CYYR1 (cysteine and tyrosine rich 1)
- CSF1R (colony stimulating factor 1 receptor)
- ASPA (aspartoacylase)
- STAB1 (stabilin 1)
- WDFY3 (WD repeat and FYVE domain containing 3)
- ITGA9 (integrin subunit alpha 9)
- MEF2C (myocyte enhancer factor 2C)
- FCGR2A (Fc gamma receptor IIa)
- MTURN (maturin, neural progenitor differentiation regulator homolog)
- ZNF385D (zinc finger protein 385D)
- FAXDC2 (fatty acid hydroxylase domain containing 2)
- MAFB (MAF bZIP transcription factor B)
- TCF4 (transcription factor 4)
- REPS2 (RALBP1 associated Eps domain containing 2)
- MRC1 (mannose receptor C-type 1)
- TLR4 (toll like receptor 4)
- PREX2 (phosphatidylinositol-3,4,5-trisphosphate dependent Rac exchange factor 2)
- PDK4 (pyruvate dehydrogenase kinase 4)
- CD36 (CD36 molecule (CD36 blood group))
- C1QA (complement C1q A chain)
- ARHGAP6 (Rho GTPase activating protein 6)
- ZBTB20 (zinc finger and BTB domain containing 20)
- RAMP3 (receptor activity modifying protein 3)
- FGD4 (FYVE, RhoGEF and PH domain containing 4)
- C1QB (complement C1q B chain)
- VSIG4 (V-set and immunoglobulin domain containing 4)
- HGF (hepatocyte growth factor)
- ANGPTL1 (angiopoietin like 1)
- COL6A6 (collagen type VI alpha 6 chain)
- HBB (hemoglobin subunit beta)
- FGL2 (fibrinogen like 2)
- C1QC (complement C1q C chain)
- SPARCL1 (SPARC like 1)
- ERG (ETS transcription factor ERG)
- A2M (alpha-2-macroglobulin)
- ABCC9 (ATP binding cassette subfamily C member 9)
- DCN (decorin)
- PDGFRA (platelet derived growth factor receptor alpha)
- BAZ2B (bromodomain adjacent to zinc finger domain 2B)
- P2RY1 (purinergic receptor P2Y1)
- CPEB4 (cytoplasmic polyadenylation element binding protein 4)
- CACNA2D3 (calcium voltage-gated channel auxiliary subunit alpha2delta 3)
- WDR49 (WD repeat domain 49)
- RTN1 (reticulon 1)
- GLUL (glutamate-ammonia ligase)
